early phagosome
Sus scrofa, Gene Ontology annotations

A membrane-bounded intracellular vesicle as initially formed upon the ingestion of particulate material by phagocytosis.

Identifier: GO:0032009
Synonyms: early phagocytic vesicle
Parent terms: is a phagocytic vesicle
Aspect: cellular component
Evidence codes: IEA electronic annotation; ISS sequence or structural similarity

Genes annotated directly (6):
- RAB5A (RAB5A, member RAS oncogene family): located in, ISS; IEA
- SLC9A9 (solute carrier family 9 member A9): located in, IEA
- SYK (spleen associated tyrosine kinase): located in, IEA; ISS
- TLR7 (toll like receptor 7): located in, IEA
- TLR9 (toll like receptor 9): located in, ISS; IEA
- UNC93B1 (unc-93 homolog B1, TLR signaling regulator): located in, IEA
